GO term: folic acid metabolic process
Species: Mus musculus
Database: Gene Ontology annotations
Description: The chemical reactions and pathways involving folic acid, pteroylglutamic acid. Folic acid is widely distributed as a member of the vitamin B complex and is essential for the synthesis of purine and pyrimidines.
Identifier: GO:0046655
Synonyms: folate metabolic process; folate metabolism; folic acid metabolism; vitamin B9 metabolic process; vitamin B9 metabolism; vitamin M metabolic process
Parent terms: is a folic acid-containing compound metabolic process; is a dicarboxylic acid metabolic process
Child terms with annotated genes: folic acid catabolic process (1)
Aspect: biological process
Evidence codes: IBA biological aspect of ancestor; IEA electronic annotation; IMP mutant phenotype; ISO sequence orthology

Genes annotated directly (7):
- Aldh1l1 (aldehyde dehydrogenase 1 family, member L1): involved in, ISO
- Dhfr (dihydrofolate reductase): involved in, IBA; ISO
- Folr1 (folate receptor alpha): acts upstream of or within, IMP PMID:12854656
- Aldh1l2 (aldehyde dehydrogenase 1 family, member L2): involved in, IMP PMID:33168096
- Mthfd1 (methylenetetrahydrofolate dehydrogenase (NADP+ dependent), methenyltetrahydrofolate cyclohydrolase, formyltetrahydrofolate synthase): acts upstream of, IMP PMID:23190757 | involved in, IEA; ISO
- Mtrr (5-methyltetrahydrofolate-homocysteine methyltransferase reductase): involved in, IMP PMID:24074862; IEA; ISO
- Shmt1 (serine hydroxymethyltransferase 1 (soluble)): involved in, IEA; ISO

Further genes annotated to more specific terms (1):
Mthfsl
